Organism: Homo sapiens
Source: Enrichr library DisGeNET
Set type: genes associated with a disease
Resource: https://www.disgenet.org

Genes (14):
ATN1, BCKDHA, CARD8, IL1B, INPP5D, MIR155, MIR488, NLRP3, P2RX7, SLC17A1, SLC22A11, SLC22A12, SLC22A9, TREM1

Gene list: Primary gout
